# Secondary malignant neoplasm of kidney

Organism: Homo sapiens
Source: DisGeNET, all sources
Class: Neoplastic Process

Score below 0.1, mostly text-mined (8):
CTSH, ERBB2, FGF4, NRAS, PTEN, SMUG1, SYVN1, DERL3

UMLS: C0153685
